Organism: Homo sapiens
Source: Enrichr library Enrichr Libraries Most Popular Genes
Set type: genes that appear most often in gene set libraries or data types
Resource: http://amp.pharm.mssm.edu/Enrichr

Genes (101):
- DCLK1 (doublecortin like kinase 1)
- SOX11 (SRY-box transcription factor 11)
- PTAR1 (protein prenyltransferase alpha subunit repeat containing 1)
- BNC2 (basonuclin zinc finger protein 2)
- BRWD1 (bromodomain and WD repeat domain containing 1)
- KLF12 (KLF transcription factor 12)
- SOCS4 (suppressor of cytokine signaling 4)
- ZXDC (ZXD family zinc finger C)
- DIDO1 (death inducer-obliterator 1)
- BMPR2 (bone morphogenetic protein receptor type 2)
- NTRK2 (neurotrophic receptor tyrosine kinase 2)
- PARVA (parvin alpha)
- INO80D (INO80 complex subunit D)
- DISC1 (DISC1 scaffold protein)
- RIMKLA (ribosomal modification protein rimK like family member A)
- LCOR (ligand dependent nuclear receptor corepressor)
- DLGAP2 (DLG associated protein 2)
- SESTD1 (SEC14 and spectrin domain containing 1)
- KCNMA1 (potassium calcium-activated channel subfamily M alpha 1)
- SLC1A2 (solute carrier family 1 member 2)
- PTPRT (protein tyrosine phosphatase receptor type T)
- ZDHHC3 (zDHHC palmitoyltransferase 3)
- PTPN14 (protein tyrosine phosphatase non-receptor type 14)
- GFRA1 (GDNF family receptor alpha 1)
- ADCY1 (adenylate cyclase 1)
- KIF1B (kinesin family member 1B)
- ABL2 (ABL proto-oncogene 2, non-receptor tyrosine kinase)
- MECP2 (methyl-CpG binding protein 2)
- CBX5 (chromobox 5)
- ZNF704 (zinc finger protein 704)
- PLXNA4 (plexin A4)
- DOK6 (docking protein 6)
- ATXN1 (ataxin 1)
- SAMD12 (sterile alpha motif domain containing 12)
- HIPK2 (homeodomain interacting protein kinase 2)
- LAMP2 (lysosome associated membrane protein 2)
- MBNL3 (muscleblind like splicing regulator 3)
- TNRC6B (trinucleotide repeat containing adaptor 6B)
- NFASC (neurofascin)
- GPR26 (G protein-coupled receptor 26)
- NSD2 (nuclear receptor binding SET domain protein 2)
- C1orf21 (chromosome 1 open reading frame 21)
- UBN2 (ubinuclein 2)
- FAXC (failed axon connections homolog, metaxin like GST domain containing)
- NUFIP2 (nuclear FMR1 interacting protein 2)
- IPO9 (importin 9)
- CSRNP3 (cysteine and serine rich nuclear protein 3)
- PPARA (peroxisome proliferator activated receptor alpha)
- AFF2 (ALF transcription elongation factor 2)
- SLC24A2 (solute carrier family 24 member 2)
- ENAH (ENAH actin regulator)
- GRIN2A (glutamate ionotropic receptor NMDA type subunit 2A)
- PSD3 (pleckstrin and Sec7 domain containing 3)
- CDK6 (cyclin dependent kinase 6)
- HELZ (helicase with zinc finger)
- SHC3 (SHC adaptor protein 3)
- NANOS1 (nanos C2HC-type zinc finger 1)
- RAB3B (RAB3B, member RAS oncogene family)
- ANKRD33B (ankyrin repeat domain 33B)
- IKZF2 (IKAROS family zinc finger 2)
- PRLR (prolactin receptor)
- SYNPO2 (synaptopodin 2)
- FMNL3 (formin like 3)
- PPARGC1B (PPARG coactivator 1 beta)
- SH3TC2 (SH3 domain and tetratricopeptide repeats 2)
- AAK1 (AP2 associated kinase 1)
- LPP (LIM domain containing preferred translocation partner in lipoma)
- KCNN3 (potassium calcium-activated channel subfamily N member 3)
- PDK3 (pyruvate dehydrogenase kinase 3)
- DCUN1D5 (defective in cullin neddylation 1 domain containing 5)
- IGF1R (insulin like growth factor 1 receptor)
- ASPH (aspartate beta-hydroxylase)
- VGLL3 (vestigial like family member 3)
- ZNF652 (zinc finger protein 652)
- STRN (striatin)
- CALN1 (calneuron 1)
- SOX6 (SRY-box transcription factor 6)
- CACNA1E (calcium voltage-gated channel subunit alpha1 E)
- RORA (RAR related orphan receptor A)
- TAOK1 (TAO kinase 1)
- SH3PXD2A (SH3 and PX domains 2A)
- PRKCA (protein kinase C alpha)
- NFIA (nuclear factor I A)
- KIAA1549 (KIAA1549)
- FZD3 (frizzled class receptor 3)
- TENM1 (teneurin transmembrane protein 1)
- QKI (QKI, KH domain containing RNA binding)
- PGR (progesterone receptor)
- MICAL3 (microtubule associated monooxygenase, calponin and LIM domain containing 3)
- ACVR2B (activin A receptor type 2B)
- FUT9 (fucosyltransferase 9)
- PPM1A (protein phosphatase, Mg2+/Mn2+ dependent 1A)
- SGCD (sarcoglycan delta)
- POU2F1 (POU class 2 homeobox 1)
- ONECUT2 (one cut homeobox 2)
- KSR2 (kinase suppressor of ras 2)
- PHC3 (polyhomeotic homolog 3)
- CUX1 (cut like homeobox 1)
- TOR1AIP2 (torsin 1A interacting protein 2)
- MKLN1 (muskelin 1)
- SCAI (suppressor of cancer cell invasion)

Gene list: TargetScan microRNA 2017
